GO term: signal peptidase complex
Species: Danio rerio
Database: Gene Ontology annotations
Description: A protein complex that is located in the endoplasmic reticulum membrane and cleaves the signal sequence from precursor proteins following their transport out of the cytoplasmic space.
Identifier: GO:0005787
Parent terms: is a membrane protein complex; is a endoplasmic reticulum protein-containing complex; is a serine-type endopeptidase complex; part of endoplasmic reticulum membrane
Aspect: cellular component
Evidence codes: IBA biological aspect of ancestor; IEA electronic annotation

Genes annotated directly (1):
- spcs2 (signal peptidase complex subunit 2): part of, IEA; IBA
